# cytidine to uridine editing

Organism: Sus scrofa
Source: Gene Ontology annotations
Aspect: biological process
Evidence codes: IBA biological aspect of ancestor; IEA electronic annotation

The conversion of a cytosine residue to uridine in an RNA molecule by deamination.

Genes annotated directly (7):
- A0A287A3I4: involved in, IBA
- A0A8D1IP51: involved in, IBA
- A1CF (APOBEC1 complementation factor): involved in, IEA
- AICDA (activation induced cytidine deaminase): involved in, IBA
- APOBEC1 (apolipoprotein B mRNA editing enzyme catalytic subunit 1): involved in, IBA; IEA
- APOBEC2 (apolipoprotein B mRNA editing enzyme catalytic subunit 2): involved in, IBA; IEA
- RBM47 (RNA binding motif protein 47): involved in, IEA

Identifier: GO:0016554
Parent terms: is a base conversion or substitution editing
